Organism: Homo sapiens
Source: Harmonizome
Significance values for all gene-SNP pairs testing likelihood that SNP affects gene expression

EAF1 (chr3_15547154_T_C_b38; SNP on Chromosome 3 (Genotype Tissue Expression, rs6762233))
OSBPL6 (chr2_178306992_G_A_b38; SNP on Chromosome 2 (Genotype Tissue Expression, rs334609))
TMEM271 (chr4_519039_T_C_b38; SNP on Chromosome 4 (Genotype Tissue Expression, rs13131404))
UBE2D4 (chr7_43992480_T_C_b38; SNP on Chromosome 7 (Genotype Tissue Expression, rs9638974))
LINGO2 (chr9_29100397_C_T_b38; SNP on Chromosome 9 (Genotype Tissue Expression, rs12003320))
EIF2AK1 (chr7_6044679_G_T_b38; SNP on Chromosome 7 (Genotype Tissue Expression, rs511969))
NSA2 (chr5_74743438_C_T_b38; SNP on Chromosome 5 (Genotype Tissue Expression, rs7732440))
ADI1 (chr2_3498854_T_C_b38; SNP on Chromosome 2 (Genotype Tissue Expression, rs1130127))
ADGRL2 (chr1_82018447_C_T_b38; SNP on Chromosome 1 (Genotype Tissue Expression, rs6696194))
METTL1 (chr12_57768302_G_T_b38; SNP on Chromosome 12 (Genotype Tissue Expression, rs10877012))
ZNF718 (chr4_122443_C_T_b38; SNP on Chromosome 4 (Genotype Tissue Expression, rs6814287))
RIMS1 (chr6_71597509_T_C_b38; SNP on Chromosome 6 (Genotype Tissue Expression, rs1486608))
COL15A1 (chr9_98962404_C_G_b38; SNP on Chromosome 9 (Genotype Tissue Expression, rs1889266))
SPATA31F3 (chr9_34893048_GC_G_b38; SNP on Chromosome 9 (Genotype Tissue Expression))
IRAK1BP1 (chr6_78845338_T_C_b38; SNP on Chromosome 6 (Genotype Tissue Expression, rs9361451))
DSPP, RIOK1 (chr6_7387588_T_TCA_b38; SNP on Chromosome 6 (Genotype Tissue Expression, rs35948562))
AXIN1 (chr16_299221_T_C_b38; SNP on Chromosome 16 (Genotype Tissue Expression, rs214247))
CENPK (chr5_65562860_G_C_b38; SNP on Chromosome 5 (Genotype Tissue Expression, rs432206))
B3GNT2 (chr2_62303845_T_C_b38; SNP on Chromosome 2 (Genotype Tissue Expression, rs11888817))
PIN4 (chrX_72200602_T_C_b38; SNP on Chromosome X (Genotype Tissue Expression, rs67596089))
GSAP (chr7_77409628_C_T_b38; SNP on Chromosome 7 (Genotype Tissue Expression, rs2190097))
ART3 (chr4_76065189_T_C_b38; SNP on Chromosome 4 (Genotype Tissue Expression, rs5005109))
ESPNL, KLHL30 (chr2_238099562_T_C_b38; SNP on Chromosome 2 (Genotype Tissue Expression, rs1562337))
CEBPZ, PRKD3 (chr2_37299694_A_C_b38; SNP on Chromosome 2 (Genotype Tissue Expression, rs74177070))
CD24 (chr6_106911918_A_T_b38; SNP on Chromosome 6 (Genotype Tissue Expression, rs36146177))
CREB5 (chr7_28316133_T_C_b38; SNP on Chromosome 7 (Genotype Tissue Expression, rs17156573))
FGFRL1 (chr4_1014424_C_T_b38; SNP on Chromosome 4 (Genotype Tissue Expression, rs77822621))
MARK4 (chr19_45306777_A_G_b38; SNP on Chromosome 19 (Genotype Tissue Expression, rs4884))
NCOA3 (chr17_82129461_C_T_b38; SNP on Chromosome 17 (Genotype Tissue Expression, rs7221544))
GLDC (chr9_6598679_T_C_b38; SNP on Chromosome 9 (Genotype Tissue Expression, rs7863517))

Collection: GTEx eQTL 2025
